Organism: Homo sapiens
Source: Harmonizome dataset GO Molecular Function Annotations 2025
Set type: molecular function
Association: gene-molecular function associations from curated gene annotations
Measurement: association by literature curation

Genes (8):
ANK2, ARTN, LYN, PTPN6, SOCS2, SOCS4, TOPBP1, YWHAG

Set: phosphorylation-dependent protein binding
Link: http://amigo.geneontology.org/amigo/term/GO:0140031
